GO term: metanephric thick ascending limb development
Species: Macaca mulatta
Database: Gene Ontology annotations
Description: The process whose specific outcome is the progression of the metanephric thick ascending limb over time, from its formation to the mature structure. The metanephric thick ascending limb is the last part of the metanephric loop of Henle. Its thick, mitochondria-rich epithelium characterizes the outer medulla, and is responsible for very avid active salt transport. At the macula densa, the thick ascending limb connects to the distal convoluted tubule.
Identifier: GO:0072233
Synonyms: metanephric TAL development
Parent terms: is a thick ascending limb development; is a metanephric nephron tubule development; part of metanephric distal tubule development
Aspect: biological process
Evidence codes: IEA electronic annotation

Genes annotated directly (1):
- UMOD (uromodulin): involved in, IEA
